GO term: all-trans-decaprenyl-diphosphate synthase activity
Species: Sus scrofa
Database: Gene Ontology annotations
Description: Catalysis of the reaction: 7 isopentenyl diphosphate + (2E,6E)-farnesyl diphosphate = all-trans-decaprenyl diphosphate + 7 diphosphate.
Identifier: GO:0097269
Synonyms: (2E,6E)-farnesyl-diphosphate:isopentenyl-diphosphate farnesyltranstransferase activity; 2-trans,6-trans-farnesyl diphosphate activity
Parent terms: is a prenyl diphosphate synthase activity
Aspect: molecular function
Evidence codes: IEA electronic annotation

Genes annotated directly (1):
- PDSS1 (decaprenyl diphosphate synthase subunit 1): contributes to, IEA | enables, IEA
